Organism: Caenorhabditis elegans
Source: Alliance of Genome Resources disease annotations
Evidence codes: IEA electronic annotation

Associated genes (1):
- tbc-7 (Rab-GAP TBC domain-containing protein;TLDc domain-containing protein): implicated via orthology, IEA based on TBC1D24 (Hsa), Tbc1d24 (Mmu)

Disease: developmental and epileptic encephalopathy 16
A developmental and epileptic encephalopathy characterized by seizure onset in the first weeks or months of life, delayed or regression of psychomotor development, and hypotonia that has material basis in homozygous or compound heterozygous mutation in the TBC1D24 gene on chromosome 16p13.
Identifier: DOID:0080449
Synonyms: DEE16; early infantile epileptic encephalopathy 16; EIEE16
Parent terms: is a early infantile epileptic encephalopathy; is a autosomal recessive disease; is a developmental and epileptic encephalopathy
